# folic acid metabolic process (GO:0046655)

Organism: Mus musculus
Source: miEAA, GO Annotations indirect mature

microRNAs (20):
mmu-miR-124-3p, mmu-miR-199a-3p, mmu-miR-199b-3p, mmu-miR-290a-5p, mmu-miR-292a-5p, mmu-miR-3087-3p, mmu-miR-30e-5p, mmu-miR-3110-3p, mmu-miR-335-3p, mmu-miR-3470b, mmu-miR-466d-5p, mmu-miR-466f-3p, mmu-miR-466i-5p, mmu-miR-466k, mmu-miR-466l-5p, mmu-miR-466q, mmu-miR-467f, mmu-miR-664-3p, mmu-miR-669c-3p, mmu-miR-6974-3p
